GO term: sperm principal piece
Species: Macaca mulatta
Database: Gene Ontology annotations
Description: The segment of the sperm flagellum where the mitochondrial sheath ends, and the outer dense fibers (ODFs) associated with outer axonemal doublets 3 and 8 are replaced by the 2 longitudinal columns of the fibrous sheath (FS) which run the length of the principal piece and are stabilized by circumferential ribs. The principal piece makes up ~2/3 of the length of the sperm flagellum and is defined by the presence of the FS and of only 7 (rather than 9) ODFs which taper and then terminate near the distal end of the principal piece.
Identifier: GO:0097228
Parent terms: is a cellular anatomical structure; part of sperm flagellum
Aspect: cellular component
Evidence codes: IBA biological aspect of ancestor; IEA electronic annotation

Genes annotated directly (3):
- DRC8 (dynein regulatory complex subunit 8): is active in, IBA
- FSCB (fibrous sheath CABYR binding protein): is active in, IBA
- SPAG6 (sperm associated antigen 6): located in, IEA | is active in, IBA

Genes annotated directly: located in, IEA (39):
AK7, CABYR, CATSPER1, CATSPER3, CATSPERG, CCDC34, CCDC42, CCR6, CETN1, CETN2, CFAP45, CFAP58, DNAH10, DNAH8, DNAJB13, DNALI1, DRC4, ENKUR, FSIP2, IFT172, IFT27, KIF2A, LOC702140, PACRG, PFKM,
PMFBP1, SLC9B2, SPMIP6, TEKT2, TEKT3, TSGA10, TTC29, TUBB, TUBB1, TUBB2B, TUBB3, TUBB4A, UNC119B, WDR19

Genes annotated directly: is active in, IBA | located in, IEA (9):
AKAP3, AKAP4, CABS1, CATSPER4, CATSPERE, CATSPERZ, EFCAB9, NME8, SPA17
